# mammals

Organism: Homo sapiens
Source: Harmonizome dataset Phosphosite Textmining Biological Term Annotations
Set type: biological term
Association: protein-biological term associations by occurrence of biological term in abstracts of publications describing phosphosite on protein
Measurement: association by text-mining

Genes (144):
- HDAC4 (histone deacetylase 4)
- MITF (melanocyte inducing transcription factor)
- MDM2 (MDM2 proto-oncogene)
- RB1 (RB transcriptional corepressor 1)
- BRAF (B-Raf proto-oncogene, serine/threonine kinase)
- PASK (PAS domain containing serine/threonine kinase)
- PDGFRB (platelet derived growth factor receptor beta)
- PPP1CA (protein phosphatase 1 catalytic subunit alpha)
- LEPR (leptin receptor)
- HORMAD1 (HORMA domain containing 1)
- RORA (RAR related orphan receptor A)
- CEBPB (CCAAT enhancer binding protein beta)
- GLI1 (GLI family zinc finger 1)
- UCP1 (uncoupling protein 1)
- CREB1 (cAMP responsive element binding protein 1)
- CDK1 (cyclin dependent kinase 1)
- MDC1 (mediator of DNA damage checkpoint 1)
- AAK1 (AP2 associated kinase 1)
- GSK3B (glycogen synthase kinase 3 beta)
- UBXN2B (UBX domain protein 2B)
- MAPK3 (mitogen-activated protein kinase 3)
- STK38 (serine/threonine kinase 38)
- ARAF (A-Raf proto-oncogene, serine/threonine kinase)
- NUMA1 (nuclear mitotic apparatus protein 1)
- PDE4A (phosphodiesterase 4A)
- SIRT1 (sirtuin 1)
- CDC5L (cell division cycle 5 like)
- PDHA1 (pyruvate dehydrogenase E1 subunit alpha 1)
- NDEL1 (nudE neurodevelopment protein 1 like 1)
- SPTBN1 (spectrin beta, non-erythrocytic 1)
- ESPL1 (extra spindle pole bodies like 1, separase)
- SCG2 (secretogranin II)
- NME2 (NME/NM23 nucleoside diphosphate kinase 2)
- HORMAD2 (HORMA domain containing 2)
- RAB3IP (RAB3A interacting protein)
- MAPK14 (mitogen-activated protein kinase 14)
- GYS1 (glycogen synthase 1)
- LHX3 (LIM homeobox 3)
- RAF1 (Raf-1 proto-oncogene, serine/threonine kinase)
- PRKCG (protein kinase C gamma)
- VCPIP1 (valosin containing protein interacting protein 1)
- PTK2 (protein tyrosine kinase 2)
- WWC1 (WW and C2 domain containing 1)
- BCKDHA (branched chain keto acid dehydrogenase E1 subunit alpha)
- CDC25A (cell division cycle 25A)
- MAPK8 (mitogen-activated protein kinase 8)
- EEF1A1 (eukaryotic translation elongation factor 1 alpha 1)
- CAD (carbamoyl-phosphate synthetase 2, aspartate transcarbamylase, and dihydroorotase)
- MACROH2A1 (macroH2A.1 histone)
- EIF6 (eukaryotic translation initiation factor 6)
- LATS1 (large tumor suppressor kinase 1)
- AQP2 (aquaporin 2)
- RPLP2 (ribosomal protein lateral stalk subunit P2)
- RPS6KB1 (ribosomal protein S6 kinase B1)
- HNRNPA1 (heterogeneous nuclear ribonucleoprotein A1)
- PIK3AP1 (phosphoinositide-3-kinase adaptor protein 1)
- BAD (BCL2 associated agonist of cell death)
- CRY2 (cryptochrome circadian regulator 2)
- EPHA2 (EPH receptor A2)
- RUNX2 (RUNX family transcription factor 2)
- EDC3 (enhancer of mRNA decapping 3)
- HDAC5 (histone deacetylase 5)
- NSD2 (nuclear receptor binding SET domain protein 2)
- HDAC9 (histone deacetylase 9)
- ZFP36 (ZFP36 zinc finger CCCH-type)
- BMAL1 (basic helix-loop-helix ARNT like 1)
- EIF4E (eukaryotic translation initiation factor 4E)
- LIPE (lipase E, hormone sensitive type)
- PITPNB (phosphatidylinositol transfer protein beta)
- SREBF1 (sterol regulatory element binding transcription factor 1)
- PER1 (period circadian regulator 1)
- MIXL1 (Mix paired-like homeobox)
- EGFR (epidermal growth factor receptor)
- MARCKS (myristoylated alanine rich protein kinase C substrate)
- H2AX (H2A.X variant histone)
- WT1 (WT1 transcription factor)
- JUN (Jun proto-oncogene, AP-1 transcription factor subunit)
- SPRY2 (sprouty RTK signaling antagonist 2)
- SSH1 (slingshot protein phosphatase 1)
- GLI2 (GLI family zinc finger 2)
- ACACA (acetyl-CoA carboxylase alpha)
- PI4KB (phosphatidylinositol 4-kinase beta)
- EIF2S2 (eukaryotic translation initiation factor 2 subunit beta)
- BIRC5 (baculoviral IAP repeat containing 5)
- ACD (ACD shelterin complex subunit and telomerase recruitment factor)
- CDC25B (cell division cycle 25B)
- ULK3 (unc-51 like kinase 3)
- MARK2 (microtubule affinity regulating kinase 2)
- CDK4 (cyclin dependent kinase 4)
- AURKB (aurora kinase B)
- MTOR (mechanistic target of rapamycin kinase)
- OAZ2 (ornithine decarboxylase antizyme 2)
- PRKAA1 (protein kinase AMP-activated catalytic subunit alpha 1)
- EEF1A2 (eukaryotic translation elongation factor 1 alpha 2)
- STX1A (syntaxin 1A)
- STK4 (serine/threonine kinase 4)
- CDK2 (cyclin dependent kinase 2)
- BECN1 (beclin 1)
- RPS6 (ribosomal protein S6)
- CHEK1 (checkpoint kinase 1)
- ATP4A (ATPase H+/K+ transporting subunit alpha)
- KCNN4 (potassium calcium-activated channel subfamily N member 4)
- RAB34 (RAB34, member RAS oncogene family)
- HJURP (Holliday junction recognition protein)
- FSCB (fibrous sheath CABYR binding protein)
- RCAN1 (regulator of calcineurin 1)
- YAP1 (Yes1 associated transcriptional regulator)
- CBX1 (chromobox 1)
- PRKCA (protein kinase C alpha)
- CBX5 (chromobox 5)
- RAB11FIP5 (RAB11 family interacting protein 5)
- ATM (ATM serine/threonine kinase)
- PDX1 (pancreatic and duodenal homeobox 1)
- PANX2 (pannexin 2)
- AURKA (aurora kinase A)
- PRKACB (protein kinase cAMP-activated catalytic subunit beta)
- CITED2 (Cbp/p300 interacting transactivator with ED-rich tail 2)
- CRHR1 (corticotropin releasing hormone receptor 1)
- FOXA2 (forkhead box A2)
- TP53 (tumor protein p53)
- CFL1 (cofilin 1)
- MARK3 (microtubule affinity regulating kinase 3)
- AKT1 (AKT serine/threonine kinase 1)
- PPARGC1A (PPARG coactivator 1 alpha)
- H3C1 (H3 clustered histone 1)
- UPF1 (UPF1 RNA helicase and ATPase)
- GYS2 (glycogen synthase 2)
- PAK1 (p21 (RAC1) activated kinase 1)
- STK3 (serine/threonine kinase 3)
- POLR2A (RNA polymerase II subunit A)
- MAPK1 (mitogen-activated protein kinase 1)
- NBN (nibrin)
- ULK1 (unc-51 like autophagy activating kinase 1)
- UBTF (upstream binding transcription factor)
- PARD3 (par-3 family cell polarity regulator)
- EIF2S1 (eukaryotic translation initiation factor 2 subunit alpha)
- PRKCE (protein kinase C epsilon)
- RPS6KA1 (ribosomal protein S6 kinase A1)
- NCOA3 (nuclear receptor coactivator 3)
- DYRK2 (dual specificity tyrosine phosphorylation regulated kinase 2)
- PRKCZ (protein kinase C zeta)
- MAP3K7 (mitogen-activated protein kinase kinase kinase 7)
- PDE6G (phosphodiesterase 6G)
- RHO (rhodopsin)
